Organism: Mus musculus
Source: MSigDB 2026.2.Mm, Mammalian Phenotype Ontology

Members (152):
Il13, Fcer1g, Cmah, Stat4, Ptger4, Tnfrsf13c, Klhl22, Rftn1, Psmb10, Il34, Nfil3, Fibcd1, Il18, Itk, Nfatc2, Usp18, Stat1, Cxcl10, Spp1, Il23a, Myd88, Fads1, Rnf19b, Flt3, Ccl5,
Nfatc2ip, Hrh1, Tbx21, Tlr9, Vav1, Tnfrsf14, Ccr2, Xcr1, Ifng, Il18bp, Sh2d1b2, Il18r1, Il4, Tnfrsf1b, Lta, Gadd45g, Trpm2, Card11, Jak3, Tyrobp, Tyk2, Foxn1, Il21r, Il17c, Sash3,
Aim2, Map3k4, Tespa1, 1700016L21Rik, Igha, Pigr, Mir146, Clec4b1, Mapk14, Sh2d1a, Prkd2, Cacnb4, Skap1, Gadd45b, Irf1, Tarm1, Pla2g4a, Lcp2, Irf8, G6pc2, Mir378b, Ido2, Lig4, Ifnar2, Nme2,
Tnfrsf9, Itgax, Gm36723, Il12rb1, Ppp3ca, Npy1r, Fyn, Cadm1, Cd69, Rasal3, Rcan1, Cd7, Gimap5, Prkcq, Mospd2, Mapkapk2, Retnlb, Plcg2, Nlrp10, Prf1, Cd160, Ripk2, Havcr2, Cd1d1, Pik3cg,
Hcst, Map4k3, Il15, Il12b, Erap1, Thbs1, Tnf, Cacnb3, Lyg1, Il6st, Carmil2, Tnfsf11, Cd74, Crtam, Pycard, Ccdc88b, Ccl2, Sh2d2a, Mmp9, Clec4n, Cd28, Bhlhe41, Orai1, H2-DMa, Il2rg,
Il17a, Icos, Nfatc1, Dhx58, Cxcl16, Il27ra, Hsp90aa1, Dusp4, Clec4f, Il1b, Apoe, Sh2d1b1, Btla, Il6, Pou2af1, H2-M3, Usp25, Fpr2, Mir155, Hdac11, Tnfsf14, Nfkbid, Tnfsf4, Bcl3, Ahnak,
Itgb2, Slfn8

Set: MP_DECREASED_INTERFERON_GAMMA_SECRETION
reduction in the production or release of the major interferon produced by mitogenically or antigenically stimulated lymphocytes that is involved in immunoregulation
Exact source: MP:0008567
